Gene list: PMC6122955-elife-33947-supp2.xlsx-predicted HNF1A targets-Predicted HNF1A Targets - Related To Figure 1 HNF1A
Species: Homo sapiens
Database: Enrichr library Rummagene transcription factors
Study: PMC6122955
Set type: gene sets mined from supplementary tables of open-access papers
Resource: https://rummagene.com/

Genes (17):
A1CF, ALDH1A1, ANXA10, CABLES1, CCDC198, CDH17, CIT, COL17A1, GPRC5D, HNF1A, HNF4A, LGR5, NR5A2, SLC38A1, SLCO1C1, TBC1D9, TTLL6
